Organism: Schizosaccharomyces pombe
Source: Gene Ontology annotations
Aspect: cellular component
Evidence codes: IBA biological aspect of ancestor; IEA electronic annotation; IPI physical interaction; ISO sequence orthology

Genes annotated directly (4):
- rhp16 (ATP-dependent helicase): part of, IPI with rhp7 PMID:10446227; IEA
- pof5 (F-box protein Pof5): part of, IBA
- rhp7 (DNA repair protein): part of, IPI with rhp16 PMID:10446227; IBA
- rhp1602 (DNA translocase Rhp16b): part of, ISO

GO term: nucleotide-excision repair factor 4 complex
One of several protein complexes involved in nucleotide-excision repair; possesses DNA damage recognition and DNA-dependent ATPase activities. In S. cerevisiae, it is composed of Rad7p and Rad16p.
Identifier: GO:0000113
Synonyms: NEF4 complex
Parent terms: is a nucleotide-excision repair complex
